Saccharomyces cerevisiae FostersB: curated Gene Ontology annotations
Source: UniProt-GOA
Evidence codes: ISS sequence or structural similarity

signal peptidase activity (molecular function, GO:0009003)
- SEC11 (Signal peptidase complex catalytic subunit SEC11): enables, ISS

tetrahydrofolylpolyglutamate synthase activity (molecular function, GO:0004326)
- MET7 (Folylpolyglutamate synthase): enables, ISS

cytoplasm (cellular component, GO:0005737)
- TDA2 (Topoisomerase I damage affected protein 2): located in, ISS
- MET7: located in, ISS

endoplasmic reticulum membrane (cellular component, GO:0005789)
- SEC11: located in, ISS

mitochondrial inner membrane (cellular component, GO:0005743)
- MET7: located in, ISS

mitochondrial matrix (cellular component, GO:0005759)
- MET7: located in, ISS
